Organism: Drosophila melanogaster
Source: Alliance of Genome Resources curated wild-type expression

Genes expressed here (4):
- bon (bonus): (third instar larval stage, in situ reporter)
- dimm (dimmed): (embryonic stage 17, immunohistochemistry) PMID:18365028; (larval stage, immunohistochemistry) PMID:18365028; 2 more
- Piezo (piezo): (third instar larval stage, in situ reporter) PMID:22343891
- side-VI (sidestep VI): (embryonic stage 16, RNA in situ) PMID:28829740

Structure: abdominal intersegmental bidendritic neuron isbp
Bipolar dendrite neuron found in the lateral sensory cluster of a larval abdominal segment near the anterior segment boundary (Campos-Ortega and Hartenstein, 1997). It emits two long branches along the segment border muscle (muscle 8) (Williams and Shepherd, 1999). In abdominal segments 2-7, it fasciculates with the transverse nerve and forms thick neurite endings at the base of the alary muscle (Gorczyca et al., 1994; Hessinger et al., 2017).
Identifier: FBbt:00002181
Synonyms: abdominal intersegmental bidendritic neuron isbd; abdominal lateral bipolar dendrite neuron lbd; intersegmental bipolar neuron; isbp; larval lbp neuron; lateral bipolar md neuron
Parent terms: is a bipolar dendrite neuron; is a larval abdominal lateral multidendritic neuron
